Transcription factor: HESX1 (HESX homeobox 1)
Species: Homo sapiens
Database: ChEA3 tissue library, colon
Content: genes co-expressed with the factor in samples of this tissue

Co-expressed genes (300):
CCNB3, CAMK2N2, RGS9BP, DHX40, ELOVL3, IMPDH2, RFC1, FAM3C, SLBP, CD164L2, ZNF204P, ULBP1, PACC1, CDCA7L, WDHD1, CDCA4, HABP4, GJA3, MTHFD2, ARID3C, ACTG1, CBX8, ASNS, CAMSAP1, AIF1L,
SMKR1, RP11-155G14.5, RP11-611L7.2, EIF3L, RPL32P29, PHKA1, SLC39A6, RPA1, CCT6A, SUPT16H, NCAPD3, WDCP, STOX1, DCTN4, TMIE, ZNF146, TRIM37, AKAP3, EPOP, RRP1B, RP11-723O4.6, DDX21, RPL38P4, JAG2, MSH2,
PCGF6, ANXA1, EEF2, POLR2B, RPA2, MSTN, LANCL1, PFKM, CKAP5, PTPRU, AC000095.9, GXYLT1P3, TXNRD3, RCBTB1, PBK, SOCS7, NOC3L, DUSP9, XPO5, MATCAP2, LHB, UBR7, ATP6V1E2, NPM3, PRDX1,
CPOX, CBFB, C4orf46, DDX50, DNAJC6, MAD2L2, USH1G, RNF187, MAP6D1, C19orf81, CD109, CBX2, LTA4H, FAM220A, PFN2, TAFA3, ELP1, FZD6, RABEP1, NCAPG2, FAM241B, TNPO3, GTF2IP5, SAPCD2, RP1-95L4.4,
SMARCD3, ZNF770, RP11-5P18.10, EIF3E, ABCF2, SNW1, UNC5A, KIF2C, NUP160, UBE3C, RP11-496I2.5, PSAT1, CSNK2A1, PPP4R4, NUP133, XPOTP1, UTP18, NCAPD2, SMIM13, LRPPRC, PYGL, RRN3, PPP1R8, CLPSL2, BUB1,
UBE2CP2, H2BC27P, WIPI2, IPO7, CDC7, LRP8, RP11-411B10.8, RPL22L1, FOXK2, PRPF4, CCDC87, PTK7, TMED8, KIF11, LYG1, ZNF286A, CEP85, MEMO1P1, PAX9, DBIL5P, LMBR1, OSBPL8, CCT2, SMIM45, MCM6,
SUN1, RTN4R, HEXIM2, EIF2S1, CKAP2, BAMBI, YEATS4, CASTOR2, RBBP8, RPL12, EML5, GTF2H3, MAFA, EEF1B2, PPAT, XRN2, TCF19, CR392000.1, KCNJ11, GPRIN1, MOSPD1, GEMIN5, RPS4X, RNF224, AP3M2,
ROPN1B, ATMIN, DLGAP5, CTR9, GNAZ, MEX3D, RIOK1, BIRC5, RP11-1378G18.1, ZFP1, NT5M, CCDC187, CENPA, CDC27, PLEKHA8, NCAPG, ZNF670, ZNF367, BAZ1B, TRAP1, AK3P3, C1orf216, SUZ12, HSF2BP, CDC14B,
BRD7, LSM11, SNRNP48, CCT4, ANLN, MAK16, DCLRE1A, CPNE3, USP1, RARS1, RUMY3, LRRC20, KLF14, ALKBH5, DNAJC9, EIF3D, NEIL2, UNC45A, UHRF1, TOMM20, RPS6KB1, PRDM12, ULBP3, POLR1E, CCT8,
KDM1A, APMAP, RPL4, ALKBH8, RP11-815J4.7, VPS37D, RACGAP1, CTB-60B18.10, PSIP1, CTB-60B18.6, RPS24, ILF2, RP11-85G20.2, OXR1, STMN1, DPY19L1, WDR5, FYTTD1, S100A5, CDK2, RAET1K, DNA2, TMX2P1, FAM89A, OSGIN2,
ERICH2, ST13, GRSF1, CDCA2, PHF13, LL0XNC01-221F2.2, ABHD10, GLO1, DEPDC1B, EEF1G, HOXC13, ZKSCAN5, RFC2, GNAT3, CD36, MCM3, TCAF1, BTRC, PTDSS1, BUB1B, POLR1B, PARP2, PMS2, PRC1, PGM2,
NAB2, AD000091.3, NUSAP1, CGB8, CCNB1IP1, TFAM, TMEM64, EEF1E1P1, SRRM3, TRIT1, NKX2-5, RPS18, IARS1, ABCA3, OSBPL3, PAK6, ERCC3, MTPN, MCIDAS, H1-6, POLR3H, EIF4B, H2BC12L, GGTA2P, ARMC1
